Organism: Rattus norvegicus
Source: TransmiR v3, literature

Repressed microRNAs (1):
- rno-mir-31: PMID 23768901

Transcription factor: Runx2 (RUNX family transcription factor 2)
